GOBP_REGULATION_OF_CELLULAR_RESPIRATION
Mus musculus, MSigDB 2026.2.Mm, GO biological process

regulation of cellular respiration

Exact source: GO:0043457

Members (59):
Chchd4, Ifng, Prkaca, Ak4, Fmc1, Etfrf1, Il4, Oas1h, Actn3, Oas1e, Cbfa2t3, Rhoa, Abcd1, Dnajc15, Tefm, Slc25a33, Atp7a, Nop53, Arl2, Uqcc2, Sirt3, Pik3ca, Prdm16, Nupr1, Pnpt1,
Shmt2, Macroh2a1, Slc25a23, Ide, Myc, Oas1c, Tnf, Mlxipl, Ndufa4l2, Ppif, Ifnar1, Prelid1, Oas1f, Vcp, Apoc3, Akt1, Myog, Trex1, Trpv4, Trap1, Oas1a, Opn3, Stard7, Gm58354, Oas1d,
Ifnlr1, Cisd1, Pink1, Il10rb, Iscu, Mfn2, Tmem135, Gm45837, Park7
